# GDP-dissociation inhibitor activity

Organism: Aspergillus nidulans FGSC A4
Source: Gene Ontology annotations
Aspect: molecular function
Evidence codes: IBA biological aspect of ancestor; IEA electronic annotation

Prevents the dissociation of GDP from a GTPase, thereby preventing GTP from binding.

Genes annotated directly (4):
- ANIA_00163 (rho GDP-dissociation inhibitor): enables, IEA
- ANIA_05895 (protein gdiA): enables, IEA
- ANIA_06067 (translation initiation factor eIF5): enables, IBA; IEA
- cpcB (guanine nucleotide-binding protein subunit beta): enables, IEA

Identifier: GO:0005092
Synonyms: GDI
Parent terms: is a GTPase regulator activity
Child terms with annotated genes: Rab GDP-dissociation inhibitor activity (1); Rho GDP-dissociation inhibitor activity (1)
